cell division site
Xenopus tropicalis, Gene Ontology annotations

The eventual plane of cell division (also known as cell cleavage or cytokinesis) in a dividing cell. In Eukaryotes, the cleavage apparatus, composed of septin structures and the actomyosin contractile ring, forms along this plane, and the mitotic, or meiotic, spindle is aligned perpendicular to the division plane. In bacteria, the cell division site is generally located at mid-cell and is the site at which the cytoskeletal structure, the Z-ring, assembles.

Identifier: GO:0032153
Synonyms: cell division plane
Parent terms: is a cellular anatomical structure
Child terms with annotated genes: actomyosin contractile ring (2); cleavage furrow (29)
Aspect: cellular component
Evidence codes: IBA biological aspect of ancestor

Genes annotated directly: is active in, IBA (12):
septin12, septin5.2, septin5, septin4, septin7, septin8, septin2, septin3, septin11, septin10, septin9, septin6

Further genes annotated to more specific terms (27):
itgb1 stambp pkn3 racgap1 pkn2 plcd1 rab11fip3 racgap1.2 anln kif23 cep55 pstpip1 fsd1 rab21 hmcn1 rab11fip4l rtkn rhoa ppp1ca ppp1cc nde1 zfyve19 mastl arf6 plcd3
arf6.2 rab11fip4
